# protein/peptide accumulation: decreased (ethanol)

Organism: Saccharomyces cerevisiae S288C
Source: Saccharomyces Genome Database phenotype annotations

Genes whose perturbation gives this phenotype (8):
- SPT3 (transcriptional regulator SPT3): null, classical genetics, only 10% reporter activity relative to wild type cells PMID:15948967
- HAP3 (Hap3p): null, classical genetics PMID:15948967
- HAP2 (transcription activator HAP2): null, classical genetics PMID:15948967
- GLN3 (nitrogen-responsive transcriptional regulator GLN3): null, classical genetics PMID:15948967
- NGG1 (histone acetyltransferase NGG1): null, classical genetics, only 10% reporter activity relative to wild type cells PMID:15948967
- GCN5 (histone acetyltransferase GCN5): null, classical genetics, only 10% reporter activity relative to wild type cells PMID:15948967
- ADA2 (chromatin-binding transcription regulator ADA2): null, classical genetics, only 10% reporter activity relative to wild type cells PMID:15948967
- SNF2 (SWI/SNF catalytic subunit SNF2): null, classical genetics, only 5% reporter activity relative to wild type cells PMID:15948967

Parent terms: is a protein/peptide accumulation: decreased
